GO term: CD4-positive, CD25-positive, alpha-beta regulatory T cell differentiation
Species: Rattus norvegicus
Database: Gene Ontology annotations
Description: The process in which a precursor cell type acquires the specialized features of a CD4-positive, CD25-positive, alpha-beta regulatory T cell.
Identifier: GO:0002361
Synonyms: CD4-positive, CD25-positive, alpha-beta regulatory T lymphocyte differentiation; CD4-positive, CD25-positive, alpha-beta regulatory T-cell differentiation; CD4-positive, CD25-positive, alpha-beta regulatory T-lymphocyte differentiation
Parent terms: is a CD4-positive, alpha-beta T cell differentiation; is a regulatory T cell differentiation
Child terms with annotated genes: CD4-positive, CD25-positive, alpha-beta regulatory T cell lineage commitment (1)
Aspect: biological process
Evidence codes: ISO sequence orthology

Genes annotated directly (4):
- Foxp3 (forkhead box P3): involved in, ISO
- Fut7 (fucosyltransferase 7): acts upstream of or within, ISO
- Ncor1 (nuclear receptor co-repressor 1): acts upstream of or within, ISO
- Pla2g2d (phospholipase A2, group IID): acts upstream of or within, ISO

Further genes annotated to more specific terms (1):
- Tox (thymocyte selection-associated high mobility group box)
